PMC4020801 F3
Homo sapiens, Enrichr library PFOCR Pathways 2023

Study: PMC4020801
Set type: genes read from a pathway figure of a published paper
Resource: https://pfocr.wikipathways.org/

Genes (15):
- ALB (albumin)
- TTR (transthyretin)
- GPX3 (glutathione peroxidase 3)
- SERPINA1D
- FGA (fibrinogen alpha chain)
- DDN (dendrin)
- PTGDS (prostaglandin D2 synthase)
- SERPINA1A
- SERPINA1E
- SERPINA1C
- SERPINA1 (serpin family A member 1)
- HRG (histidine rich glycoprotein)
- SERPINC1 (serpin family C member 1)
- APOA1 (apolipoprotein A1)
- SERPINA1B
